Organism: Rattus norvegicus
Source: TISSUES (Jensen lab), knowledge channel; confidence from 1 to 5
Aspect: BrendaTissueOBO

Genes annotated directly (1):
- Htr2b (5-hydroxytryptamine receptor 2B): confidence 4, UniProtKB-RC

Term: gastric fundus
That part of the stomach to the left and above the level of the entrance of the esophagus.
Identifier: BTO:0000502
Parent terms: part of stomach
